Basolateral amygdalar nucleus, anterior part
Mus musculus, Enrichr library Allen Brain Atlas

Set type: genes expressed above or below the brain average in a brain structure
Resource: http://www.brain-map.org/

Up-regulated or higher (301):
Aacs, Abca3, Abca8b, Abhd14b, Adam10, Adgra2, Aff3, Alkbh8, Ammecr1l, Ankfn1, Ankra2, Ap2m1, Ap3s1, Apom, Aqp11, Arf4, Arfgap3, Arhgef7, Armc8, Arpc5, Ascc2, Ash1l, Atp6v1a, B3gnt4, B4galt3,
B4galt6, Bbs7, Bcl3, Blcap, Bmp3, C17ORF49, C1ORF86, C1qtnf7, C3ORF14, Cacna1b, Camk2d, Cask, Ccdc148, Cd163, Cd6, Cdc34, Cdh4, Cdh9, Cenpt, Cep55, Chchd6, Clspn, Cnot1, Cntn1, Col4a1,
Colgalt1, Commd4, Cpt1c, Creb3, Crnkl1, Csf3r, Cyb5b, Dab2ip, Dalrd3, Diablo, Dnajc24, Dnajc8, Doc2b, Dok3, Dr1, Edar, Edf1, Edn3, Eef1e1, Eefsec, Efhd2, Efna1, Eid3, Eif2ak3, Eif2b2,
Eif2b4, Epha3, Epm2a, Epn2, Esrp1, Ess2, Etnk2, Exd1, Exosc2, Fam110c, Fam162a, Fbf1, Fbxl6, Fbxo16, Fbxo46, Fem1a, Fgd3, Fgr, Fstl3, Gabra2, Galk2, Gdf5, Glo1, Glt8d1, Gmip,
Gng2, Golga7, Gpr68, Grm8, Hace1, Hdac4, Hif1a, Hinfp, Hip1, Hook1, Hpgds, Ikzf3, Ilf2, Ilkap, Ints7, Irx6, Kcng1, Kcnu1, Kctd18, Kctd4, Kctd6, KIAA1598, Kif23, Klhl26, Klk9,
L2hgdh, Lag3, Lamb3, Larp1, Lcmt1, Lim2, Lman2l, Lmo7, Lpar3, Lpcat3, Ltn1, Lxn, Lypd1, Macrod2, Man1a, Mapk9, Mapkapk2, Mbtd1, Mc2r, Meaf6, Med23, Mef2b, Megf8, Hgf, Metrnl,
Mios, Mmgt1, Mogs, MORC2, Mpdu1, Mpdz, Mpst, Mrpl37, Mrps31, Mxd4, Necab1, Neo1, Nfu1, Nfyb, Niban1, Nkain2, Noc2l, Nr2f1, Nras, Nucb2, Nudcd3, Obi1, Odad3, Onecut2, Oprk1,
Otof, Otulinl, Paox, Parp14, Pbx2, Pcdh18, Pcdhga4, Pcgf1, Pcsk9, Pde9a, Pex5, Pif1, Pla2g15, Plaur, Plcz1, Plekhf2, Plscr3, Polr2a, Polr2k, Polr3h, Ppm1l, Ppp1r9b, Prelid3b, Prkci, Prr3,
Ptdss2, Ptprc, Ptrh2, Ptx3, Pyy, Qtrt1, Rars1, Rbm45, Rerg, Riok3, Rnase6, Rnd3, Ror1, Rps6ka2, Rps6ka5, Rpusd1, Rsph4a, Rspo2, Runx3, Rybp, Saa1, Sack1g, Sbsn, Scml4, Scn11a,
Scyl1, Sec16a, Sh3bp1, Shmt1, Sidt1, Slc1a1, Slc22a14, Slc25a44, Slc26a2, Slc30a7, Slc35f5, Slc35h1, Sat2, Slc44a2, Slc52a2, Slc68a1, Slc9a2, Smyd3, Snrnp27, Snu13, Snx12, Sox8, Spg11, Spink8, Ssr3,
Stub1, Taf9, Tarm1, Tceal5, TCTE3, Tekt4, Tent5a, Tfpt, Thap2, Thbs3, Thoc3, Tmed1, Tmem11, Tmem138, Tmem214, Tmem35a, Tmem9, Tnc, Tnni3k, Tnr, Tns3, Top3b, Traf1, Trpc4ap, Trpt1,
Ube2a, Ulbp1, Usp10, Utp4, Vkorc1l1, Vps26b, Vps4a, Vps53, Wnt16, Wtip, Wwox, Xpo7, Xrcc6, Yap1, Yju2, Ykt6, Yme1l1, Zc3h14, Zcchc3, Zdhhc5, Zfp346, Zfp560, Zfp706, Zfp92, Zmat5,
ZNF395

Down-regulated or lower (300):
Has2, Kirrel2, Uts2, C14ORF80, Gpr183, Ube2u, G6pdx, Shcbp1, Or1m1, Mrpl24, ZNF444, Zfp182, Prrx2, Crybb2, Vwce, Usp39, Dennd4b, Pou2f3, Ing5, Cyp27a1, Prdx1, P2ry1, Brf2, ZNF251, Padi2,
Meox2, Cfl2, Rab33a, P2ry10, Plaat1, Nrf1, Lingo4, Pym1, Cntn6, Ubxn2a, Anxa1, Scgn, Nup54, Slc12a3, Epyc, Pip4p2, Jarid2, Mettl21a, Aifm1, CYP2C9, Ms4a7, Dnajc5b, Scrt2, Psenen, Tsc22d3,
Pak4, Trim31, Masp2, Klf15, Ddx11, Cebpg, Scrn2, Taf9b, Or10q1, Slc25a15, Bcl6b, Pip5kl1, Prdm14, Sufu, Smc1a, Ttf2, Zfp296, Itih3, Hormad1, Ccdc120, Cyb5d1, Cd14, Lrrc3c, Pappa2, Trip6,
Cdc50b, Fancc, Fcgr2b, Dse, Pus7l, Gldn, Plscr5, Ibsp, Pcdhb2, Suv39h2, Ubqlnl, Psmg2, Mid1, Mxd3, Relb, Alpi, Mmp3, Tdrd1, Nkrf, Tpra1, Hs3st3a1, Mkrn3, Tubb1, Adgrf5, Mob3b,
Dcdc5, Zbtb12, Pmp22, Lrrc8c, Actr5, Ufc1, Tent5b, Chpf, Klhl1, Pld5, Timm8a1, Tspan8, Pik3cg, Tnnt1, C20ORF173, Riok1, Elof1, Anxa4, Ptchd3, Tcf7l1, Acyp1, Tst, Apol6, Adss1, Col11a2,
Ppp1r3f, Nfatc1, Samd3, Usp18, Rad50, Dnajc25, Gp2, Invs, Urod, Inpp5a, Carns1, Elmod2, Emp3, Pilra, Myc, Tektl1, Krt81, Ppy, Bsnd, Mboat1, Rasip1, Cdk2ap2, Dact1, Bpifa1, Fzd1,
C14ORF119, Art3, Efhd1, Pir, Adcy7, Cldn12, Kcne5, Chchd1, Rnf8, Map7d3, Sox15, Zfp30, Cog8, Cdr2l, Spata3, Rbm27, Hepacam, Hus1, Smarcd2, Otop3, Mapk12, Prom2, KIAA2018, Slc39a2, Ripply2,
Il17rb, Caprin2, Lrrtm2, Nubp2, Hepacam2, Wnt2b, Mul1, Stk33, Fabp12, Prpsap2, Hoxa10, Ints4, Sfr1, Pigx, Tmem216, Kcnj8, Fam163a, Dek, Cited1, Pla2r1, Akap12, Mier1, Vasp, Klk6, Rab20,
Pcbd1, Irf7, Il17rc, Utf1, Lrrn4, Cryba4, Kcnh8, Tm9sf4, Ntaq1, Nus1, Snx19, Zcrb1, Zfp276, Anxa5, Lrig1, B3gnt5, Agtrap, Pdcd2l, Fkbp9, Reg3g, Or10v1, PTPN20B, Atp8b3, Wdr31, Pphln1,
Serpinf1, Ppp1r14d, Glra4, Pacsin3, Tmem185b, Tcaf2, Fam78b, Lamtor3, Iqcf1, Gch1, Cldn7, Grhpr, Pdcl2, Shroom1, Uap1l1, Itga3, Stk24, Tmem106a, Tmem169, Tstd2, Cela1, Tnfsf13b, Sgpp2, C6ORF120, C20ORF196,
Arhgef10l, Nbas, Mgp, Oxa1l, D2hgdh, Adad2, Pex13, Sftpc, Rab38, Trim68, ZNF267, SERHL2, Fam170b, Samd10, TAS2R4, Acsm4, Fastkd3, SERPINB1, Mkrn2, St18, Mif4gd, Rab39a, Ppp4c, Vwa5a, Il12rb1,
Scp2, Clcnkb, B3gat3, Cst8, Pglyrp2, Tchp, Myf5, Serpinb7, Crygn, Insl6, Mrgprx1, Vsig10, Golgb1, Gpr179, Dcx, ZNF804B, C9ORF69, Macrod1, Kcnip4, Casp9, Pdik1l, LOC101928991, Ctif, Scn1a, Zan
